Organism: Sus scrofa
Source: Gene Ontology annotations
Aspect: biological process
Evidence codes: IEA electronic annotation

Genes annotated directly (3):
- MYOCD (myocardin): involved in, IEA
- NOTCH1 (notch receptor 1): involved in, IEA
- NOTCH4 (notch receptor 4): involved in, IEA

Further genes annotated to more specific terms (6):
CTH, GPER1, SOD2, SHH, ENG, EFEMP2

GO term: positive regulation of smooth muscle cell differentiation
Any process that activates or increases the frequency, rate or extent of smooth muscle cell differentiation.
Identifier: GO:0051152
Synonyms: up regulation of smooth muscle cell differentiation; up-regulation of smooth muscle cell differentiation; upregulation of smooth muscle cell differentiation
Parent terms: is a positive regulation of muscle cell differentiation; is a regulation of smooth muscle cell differentiation
Regulates: positively regulates smooth muscle cell differentiation
Child terms with annotated genes: positive regulation of vascular associated smooth muscle cell differentiation (5); positive regulation of ureter smooth muscle cell differentiation (1); positive regulation of kidney smooth muscle cell differentiation (1)
